# anterior uveitis

Organism: Homo sapiens
Source: Harmonizome dataset DISEASES Text-mining Gene-Disease Association Evidence Scores
Set type: disease
Association: gene-disease associations from automated text-mining of biomedical literature
Measurement: association by text-mining

Genes (102):
MRAP, SAG, HLA-C, CYP11B1, NDEL1, HLA-B, TNFRSF1B, HLA-A, CREG1, CD4, C4B, TNF, HNRNPH3, RBP3, MBP, PHB2, TLR4, HLA-E, CD79A, MICA, HLA-DPB1, MINK1, ACE, GJB6, DYNLT1,
DEK, CRYBB1, CD80, PRG2, IL1A, CTLA4, CRP, CCL2, HLA-DQA1, SERPINA1, NDUFB9, IL2RA, WDR11, PTPN22, CCR2, BRDT, LYZ, SRP72, ICAM1, HACL2, EDA, MIF, ALB, BLTP1, CCR5,
CCR1, CCL5, IL10, PTPN12, TRAF5, PTPRD, SELL, B2M, IL2, DR1, CCL4, DSC1, MFF, CXCL10, TLR2, TNFAIP3, SPART, SCYL1, PITPNM1, IL2RB, SOCS5, LPIN1, ACOT13, TNFRSF1A, SPG7,
LY96, B4GALNT2, NDUFA5, PTPN11, DHX9, CYP2R1, CA7, PDC, USH2A, CA8, PKD2, CISH, IVD, PTGFR, HHAT, OR10R2, SOCS3, TNFRSF21, CD59, SRCIN1, MLLT1, MUC5B, LTF, EPHA4, CCNE1,
APOH, CD7
